Organism: Mus musculus
Source: Gene Ontology annotations
Aspect: biological process
Evidence codes: IBA biological aspect of ancestor; IDA direct assay; IEA electronic annotation; IGI genetic interaction; IMP mutant phenotype; ISO sequence orthology; ISS sequence or structural similarity; NAS non-traceable author statement

Genes annotated directly (29):
- Adra1a (adrenergic receptor, alpha 1a): acts upstream of or within, IDA PMID:27994061
- Bcl2 (B cell leukemia/lymphoma 2): involved in, IDA PMID:36812915; ISS; IEA; ISO
- Becn1: acts upstream of or within, IMP PMID:27994061
- Bmf (BCL2 modifying factor): involved in, IMP PMID:23629966; IBA; ISO
- Dap (death-associated protein): involved in, IBA; IEA; ISO
- Ep300 (E1A binding protein p300): acts upstream of or within, ISO | involved in, IEA; ISO
- Erfe (erythroferrone): involved in, IMP PMID:24187137
- Foxk2 (forkhead box K2): involved in, IDA PMID:25402684
- Gata4 (GATA binding protein 4): involved in, ISO; IEA
- Golga2 (golgin A2): acts upstream of, ISO | involved in, ISO
- Herc1 (HECT and RLD domain containing E3 ubiquitin protein ligase family member 1): acts upstream of or within, IMP (negatively regulates autophagy) PMID:20041218
- Il3 (interleukin 3): acts upstream of or within, IDA PMID:15680329
- Lep (leptin): involved in, IMP PMID:25060689; IEA; ISO
- Mlst8 (MTOR associated protein, LST8 homolog (S. cerevisiae)): involved in, NAS PMID:28283069
- Mtmr9 (myotubularin related protein 9): involved in, IBA; IEA; ISO
- Mtor (mechanistic target of rapamycin kinase): acts upstream of or within, ISO | involved in, IMP PMID:21258367; NAS PMID:28283069; ISS; ISO; 1 more
- Nupr1 (nuclear protein transcription regulator 1): involved in, IMP PMID:20181828; ISS; ISO; IEA
- Ptk2 (PTK2 protein tyrosine kinase 2): acts upstream of or within, IDA PMID:27994061; IMP PMID:27994061
- Rnf5 (ring finger protein 5): acts upstream of or within, IMP PMID:23093945
- Rptor (regulatory associated protein of MTOR, complex 1): acts upstream of or within, ISO | involved in, NAS PMID:28283069; ISO
- Rraga (Ras-related GTP binding A): acts upstream of or within, ISO | involved in, IMP PMID:23263183; ISS; IBA; IEA; 1 more
- Rragc (Ras-related GTP binding C): acts upstream of or within, ISO | involved in, IBA
- Slc7a5 (solute carrier family 7 (cationic amino acid transporter, y+ system), member 5): involved in, ISO; IEA
- Stk38l (serine/threonine kinase 38 like): acts upstream of or within, ISO | involved in, IEA; ISO
- Tnfaip3 (tumor necrosis factor, alpha-induced protein 3): involved in, NAS PMID:20501938
- Trem2 (triggering receptor expressed on myeloid cells 2): involved in, IGI with UniProtKB:P05067, UniProtKB:P49768 (occurs in microglial cell) PMID:28802038; IMP (occurs in bone marrow macrophage) PMID:28802038
- Trim27 (tripartite motif-containing 27): acts upstream of or within, ISO | involved in, IEA; ISO
- Washc1 (WASH complex subunit 1): involved in, IMP PMID:23974797
- Zkscan3 (zinc finger with KRAB and SCAN domains 3): involved in, ISS

Genes annotated directly: involved in, IEA; ISO (9):
Akt1, Cptp, Foxk1, Il10, Il10ra, Kdm4a, Mcl1, Rubcn, Trim25

Genes annotated directly: involved in, ISO (9):
- Vhl (von Hippel-Lindau tumor suppressor)
- Nampt (nicotinamide phosphoribosyltransferase)
- Rasip1 (Ras interacting protein 1)
- Ptpn22 (protein tyrosine phosphatase, non-receptor type 22 (lymphoid))
- Wdr6 (WD repeat domain 6)
- Eif4g1 (eukaryotic translation initiation factor 4, gamma 1)
- Eif4g2 (eukaryotic translation initiation factor 4, gamma 2)
- Tbc1d14 (TBC1 domain family, member 14)
- Stat3 (signal transducer and activator of transcription 3)

Genes annotated directly: involved in, IBA (4):
- Dapl1 (death associated protein-like 1)
- Rragb (Ras-related GTP binding B)
- Rragd (Ras-related GTP binding D)
- Tpt1 (tumor protein, translationally-controlled 1)

Genes annotated directly: involved in, ISS; IEA; ISO (4):
- Klhl22 (kelch-like 22)
- Lepr (leptin receptor)
- Sirt2 (sirtuin 2)
- Wnk1 (WNK lysine deficient protein kinase 1)

Genes annotated directly: acts upstream of or within, ISO (11):
- Rps6kb1 (ribosomal protein S6 kinase B1)
- Lamtor1 (late endosomal/lysosomal adaptor, MAPK and MTOR activator 1)
- Mapk3 (mitogen-activated protein kinase 3)
- Cul1 (cullin 1)
- Csnk1a1 (casein kinase 1, alpha 1)
- Syk (spleen tyrosine kinase)
- Rheb (Ras homolog enriched in brain)
- Btrc (beta-transducin repeat containing protein)
- Deptor (DEP domain containing MTOR-interacting protein)
- Usp7 (ubiquitin specific peptidase 7)
- Rbx1 (ring-box 1)

Complexes and other annotated entities (1):
- mTORC1 complex: involved in, NAS PMID:28283069

Further genes annotated to more specific terms (37):
Pptc7, Rnf41, Hmox1, Ubqln4, Tmem39a, Fez2, Lypla1, Trp53, Fbxl4, Htra2, Lrrk2, Qsox1, Scfd1, Clec16a, Npc1, Hdac6, Tigar, Lzts1, Pink1, Phf23, Smcr8, Snca, Sec22b, Tsc1, Ctsa,
Snrnp70, Usp30, Poldip2, Vps13c, Fez1, Mtm1, Tspo, Nrbp2, Usp36, Ehmt2, Tsc2, Egfr

GO term: negative regulation of autophagy
Any process that stops, prevents, or reduces the frequency, rate or extent of autophagy. Autophagy is the process in which cells digest parts of their own cytoplasm.
Identifier: GO:0010507
Parent terms: is a negative regulation of catabolic process; is a regulation of autophagy
Regulates: negatively regulates autophagy
Child terms with annotated genes: negative regulation of macroautophagy (38); negative regulation of autophagy of mitochondrion (11); negative regulation of chaperone-mediated autophagy (3)
